Pancreatic triacylglycerol lipase (PNLIP)
Therapeutic Target Database, successful target

Gene: PNLIP
Synonyms: Pancreatic lipase; PTL; PL
Class: Carboxylic ester hydrolase
EC number: EC 3.1.1.3
Function: Catalyses the following chemical reaction:  triacylglycerol + H2O   diacylglycerol + a carboxylate. Acts only on an ester-water interface.

Drugs by highest clinical status
Approved: Dalbavancin (inhibitor); Orlistat (modulator)
NDA filed: Pancrecarb (modulator)
Phase 3: Liprotamase (modulator)
Phase 1/2: MS-1819 (modulator)
Terminated: AZM-131 (modulator)
Investigative: METHOXYUNDECYLPHOSPHINIC ACID (inhibitor); Daio-Orengedokuto (DOT) (inhibitor); (Hydroxyethyloxy)Tri(Ethyloxy)Octane (inhibitor); B-Nonylglucoside (inhibitor); B-Octylglucoside (inhibitor)
